Organism: Homo sapiens
Source: Harmonizome dataset HMDB Metabolites of Enzymes
Set type: metabolite
Association: protein-metabolite associations by manual literature curation
Measurement: association by literature curation

Genes (42):
- ABHD4 (abhydrolase domain containing 4, N-acyl phospholipase B)
- ATP10A (ATPase phospholipid transporting 10A (putative))
- ATP10B (ATPase phospholipid transporting 10B (putative))
- ATP10D (ATPase phospholipid transporting 10D (putative))
- ATP11A (ATPase phospholipid transporting 11A)
- ATP11B (ATPase phospholipid transporting 11B (putative))
- ATP11C (ATPase phospholipid transporting 11C (ATP11C blood group))
- ATP8A1 (ATPase phospholipid transporting 8A1)
- ATP8A2 (ATPase phospholipid transporting 8A2)
- ATP8B1 (ATPase phospholipid transporting 8B1)
- ATP8B2 (ATPase phospholipid transporting 8B2)
- ATP8B3 (ATPase phospholipid transporting 8B3)
- ATP8B4 (ATPase phospholipid transporting 8B4 (putative))
- ATP9A (ATPase phospholipid transporting 9A)
- CEPT1 (choline/ethanolamine phosphotransferase 1)
- NAPEPLD (N-acyl phosphatidylethanolamine phospholipase D)
- PEBP1 (phosphatidylethanolamine binding protein 1)
- PEBP4 (phosphatidylethanolamine binding protein 4)
- PEMT (phosphatidylethanolamine N-methyltransferase)
- PISD (phosphatidylserine decarboxylase)
- PLA2G10 (phospholipase A2 group X)
- PLA2G12B (phospholipase A2 group XIIB)
- PLA2G1B (phospholipase A2 group IB)
- PLA2G2D (phospholipase A2 group IID)
- PLA2G2E (phospholipase A2 group IIE)
- PLA2G2F (phospholipase A2 group IIF)
- PLA2G3 (phospholipase A2 group III)
- PLA2G4A (phospholipase A2 group IVA)
- PLA2G4B (phospholipase A2 group IVB)
- PLA2G5 (phospholipase A2 group V)
- PLA2G6 (phospholipase A2 group VI)
- PLD1 (phospholipase D1)
- PLD2 (phospholipase D2)
- PLD3 (phospholipase D family member 3)
- PLD4 (phospholipase D family member 4)
- PLSCR1 (phospholipid scramblase 1)
- PLSCR2 (phospholipid scramblase 2)
- PLSCR3 (phospholipid scramblase 3)
- PLSCR4 (phospholipid scramblase 4)
- PLSCR5 (phospholipid scramblase family member 5)
- PLTP (phospholipid transfer protein)
- SELENOI (selenoprotein I)

Set: PE(22:5(7Z,10Z,13Z,16Z,19Z)/20:5(5Z,8Z,11Z,14Z,17Z))
Link: http://www.hmdb.ca/metabolites/HMDB09665
